Organism: Homo sapiens
Source: ChEA3 tissue library, fibroblast
Content: genes co-expressed with the factor in samples of this tissue

Co-expressed genes (300):
CRIP3, CBLC, N4BP3, KDF1, FASN, CBS, AP1M2, SALL2, AC010642.2, SNRPN, ZDHHC19, TKT, LIN28A, CAMKV, KCNQ2, TMEM125, TBC1D16, MYCN, CXADR, PHC1, MAP7, TENT5B, ZSCAN10, PTPRS, CCDC88C,
RIMS4, PDZD4, BNIP3P9, NMRK2, NBEAL2, DENND1C, CBX2, P2RY1, USP44, TC2N, SINHCAF, GPRIN2, SEPHS1, DNMT3B, CD24, RCOR2, GLDC, TRIM71, BEND4, CNMD, AASS, AIF1L, TRIM28, IGF2BP1, KCNK5,
GRID2, KCNG3, PIM2, PLA2G3, BCR, TUBB2B, SALL4, F11R, MAL2, KIRREL2, VWDE, CRIPTO, ADRA2B, CRMP1, LPCAT1, FAM169A, CRABP1, TSTD1, JARID2, IQGAP2, DHCR24, VRTN, TAFA4, CARD11, WNK2,
IGSF21, EPHB4, NIPSNAP1, PCSK9, KIF21B, FADS2, ARHGAP4, SPINT1, MVD, TERF1, STK26, ACTN3, CECR2, FGF19, IGSF9B, LARGE2, PRSS45P, TJP3, ESRP1, LCK, LSR, YBX2, L1TD1, EPHA1, ANKRD24,
GAL3ST3, PTPN6, TMEM151B, SYT3, ACACA, KLHDC7A, GCNT2, ARHGAP45, CGNL1, TTC9, MDN1, TUNAR, MAT1A, FGFR4, SYT6, CTD-2537I9.19, KIF26A, NOTCH1, MT1H, RCC2, ZFP42, PRSS50, CLDN6, VASH2, SCG3,
SEMG1, PALD1, FHIP1A, RP5-862P8.2, KNDC1, CHST4, ZIC2, ERBB2, MARCKSL1, COL9A3, LIN28B, ANO9, MFSD6L, ALPL, HTR7, JADE1, TEAD2, CLDN7, WSCD1, PCDH1, OBSL1, PRKCQ, KDM1A, COBL, POLR3G,
PALM3, RIMS3, CELSR3, KDR, PRSS8, GLS2, TCF3, RAC3, FGFBP3, CACNA1B, TDRP, CALB1, HMGCR, SEMA6A, HOOK1, TET1, SLC7A3, OPLAH, DUSP16, NKAIN1, SLC39A1, GABRB3, TCF15, RP11-554D14.2, FOXD3,
SORL1, JPH1, ENTREP1, KRTCAP3, PNMA3, GRIK5, GALNT17, USP9X, ZNF423, FAM163B, PRKCG, LLGL1, ARVCF, ZMYM3, PHF21B, EIF4B, RASL11B, NLN, JPH3, ACLY, EPCAM, LRIG1, SEMA4D, CRYBG2, LHFPL4,
MEX3A, RNF44, CTA-125H2.3, NECTIN1, PROKR1, FRAS1, LRBA, HSD11B2, DCAF12L1, SLC45A3, EHMT2, NLGN4X, EPHX3, UTF1, PRMT1, UGT3A2, SPTSSB, SLC16A1, DBNDD1, NUDT10, ZDHHC22, KLKB1, NLRP7, PPP1R16B, FGFR2,
LRATD2, S1PR4, SCAP, ZNF496, MID1IP1, ZNF204P, SCD, PLXNB1, CRYGEP, RPS6KA1, PROKR2, AC004381.8, SREBF2, CDH3, C13orf42, COL26A1, ANKRD18CP, CACNG5, KLHL23, NPM3, LHX6, UNC13A, TNFRSF8, CYP2S1, ACVR2B,
ZSWIM5P1, AQP4, PLEKHG4B, RP11-49P4.7, ADD2, HTR2C, SMO, LRRN1, HSD17B4, LY6L, POLRMT, ADCY5, GRB7, NACC1, CDH1, AFDN, AMELX, STRBP, MAGEL2, TMEFF1, RBM47, TTLL12, SPTBN2, CDK18, IL17RD,
POU3F1, GRIP1, SBK1, FAM131B, RHPN1, CRYGFP, PAWR, IGF2BP3, SIT1, CGN, GCN1, CYYR1, CCND2, CARMIL2, KDM6A, FRAT2, FNBP1L, MCRIP2P1, LSS, ETV4, ADGRV1, GH2, SMPDL3B, LRRC61, GRAMD1A

Transcription factor: SNAI3 (snail family transcriptional repressor 3)
